Gene set: Nerve Sheath Tumors
Species: Homo sapiens
Database: Enrichr library DisGeNET
Set type: genes associated with a disease
Resource: https://www.disgenet.org

Genes (57):
S100A1, SERPINF1, PTEN, NES, TGFA, MMP13, CNTN2, AR, HGF, SST, NF1, EGF, MDK, MIR339, RUNX1, EGFR, CDKN2A, SOX9, CD44, KIT, SNF8, MIR210, UHMK1, CDKN2B, PDGFRA,
PDGFA, MIR34A, AURKA, CXCR6, FGF2, NRG1, PTN, PGR, NF2, DHH, TP53, SPRY1, FOXR2, S100B, TOP2A, MTG1, MIR10B, EPHB2, EVI2B, PRKAR1A, VEGFA, ERBB2, PPARD, STAT3, MAPK1,
MDM2, TSC1, EED, SPRED1, SUZ12, IGF1R, FN1
